# spermatogonial cell division

Organism: Mus musculus
Source: Gene Ontology annotations
Aspect: biological process
Evidence codes: IDA direct assay; IMP mutant phenotype; NAS non-traceable author statement

The mitotic divisions of the primary spermatogonial cell (a primordial male germ cell) to form secondary spermatogonia (primary spermatocytes).

Genes annotated directly (11):
- Axdnd1 (axonemal dynein light chain domain containing 1): acts upstream of or within, IMP PMID:38997255
- Eif2s2 (eukaryotic translation initiation factor 2 subunit 2 beta): involved in, NAS PMID:26823431
- H3f4 (H3.4 histone, cluster member): involved in, IMP PMID:28099840
- Eif2s3x (eukaryotic translation initiation factor 2, subunit 3, structural gene X-linked): involved in, NAS PMID:26823431
- Brip1 (BRCA1 interacting protein C-terminal helicase 1): acts upstream of or within, IMP PMID:26490168
- Eif2s3y (eukaryotic translation initiation factor 2, subunit 3, structural gene Y-linked): involved in, NAS PMID:26823431
- Tle6 (transducin-like enhancer of split 6): involved in, IMP PMID:32823735
- Eif2s1 (eukaryotic translation initiation factor 2, subunit 1 alpha): involved in, NAS PMID:26823431
- Zfp449 (zinc finger protein 449): acts upstream of or within, IDA PMID:25546433
- Ythdf2 (YTH N6-methyladenosine RNA binding protein 2): involved in, IMP PMID:31959747
- Dicer1 (dicer 1, ribonuclease type III): acts upstream of or within, IMP PMID:18320056

Complexes and other annotated entities (2):
- Eukaryotic translation initiation factor 2 complex, Eif2s3x variant: involved in, NAS PMID:26823431
- Eukaryotic translation initiation factor 2 complex, Eif2s3y variant: involved in, NAS PMID:26823431

Identifier: GO:0007284
Synonyms: spermatogonium division
Parent terms: is a cell division; part of spermatogenesis
